positive regulation of intestinal epithelial structure maintenance
Macaca mulatta, Gene Ontology annotations

Any process the increases the rate, frequency or extent of intestinal epithelial structure maintenance, a tissue homeostatic process required for the maintenance of the structure of the intestinal epithelium.

Identifier: GO:0060731
Parent terms: is a positive regulation of digestive system process; is a regulation of intestinal epithelial structure maintenance
Regulates: positively regulates intestinal epithelial structure maintenance
Aspect: biological process
Evidence codes: IEA electronic annotation

Genes annotated directly (1):
- SLC22A5 (solute carrier family 22 member 5): involved in, IEA
